microRNA set: opsonization
Species: Mus musculus
Database: miEAA, miRPathDB GO Biological process mature

microRNAs (1):
mmu-miR-133b-3p
